# diphosphoinositol polyphosphate catabolic process

Organism: Rattus norvegicus
Source: Gene Ontology annotations
Aspect: biological process
Evidence codes: IBA biological aspect of ancestor; IEA electronic annotation; ISO sequence orthology; ISS sequence or structural similarity

The chemical reactions and pathways resulting in the breakdown of a diphosphoinositol polyphosphate, 1,2,3,4,5,6-cyclohexanehexol with one or more diphosphate groups and multiple monophosphate groups attached.

Genes annotated directly (4):
- Nudt3 (nudix hydrolase 3): involved in, ISS; IBA; IEA; ISO
- Nudt4 (nudix hydrolase 4): involved in, IBA
- Nudt11 (nudix hydrolase 11): involved in, IBA
- LOC134484128 (diphosphoinositol polyphosphate phosphohydrolase 3-alpha): involved in, IBA

Identifier: GO:0071544
Synonyms: diphosphoinositol polyphosphate breakdown; diphosphoinositol polyphosphate catabolism; diphosphoinositol polyphosphate degradation
Parent terms: is a diphosphoinositol polyphosphate metabolic process; is a inositol phosphate catabolic process
